Organism: Rattus norvegicus
Source: Rat Genome Database disease ontology annotations
Further genes annotated only to more specific terms: 8301
Evidence codes: IMP mutant phenotype; ISO sequence orthology

Genes annotated directly (5):
- Mre11 (MRE11 double strand break repair nuclease): ISO from ClinVar PMID:16199547
- Mapk1 (mitogen activated protein kinase 1): disease progression, ISO PMID:28992617
- Myc (MYC proto-oncogene, bHLH transcription factor): ISO PMID:25246276
- Cdh16 (cadherin 16): ISO PMID:22028439
- Mir21 (microRNA 21): ameliorates, IMP PMID:20956945

Disease: thyroid cancer
An endocrine gland cancer located in the thyroid gland located in the neck below the thyroid cartilage.
Identifier: DOID:1781
Synonyms: cancer of the thyroid; cancer of thyroid; malignant neoplasm of thyroid gland; malignant tumour of thyroid gland; thyroid cancers; thyroid gland cancer
Parent terms: is a endocrine gland cancer; is a Thyroid Neoplasms
Child terms with annotated genes: thyroid gland carcinoma (8302); Follicular Thyroid Cancer (9)
